microRNA set: Zic2
Species: Mus musculus
Database: miEAA, TransmiR Transcription factors precursor

microRNAs (62):
mmu-mir-128-2, mmu-mir-449c, mmu-mir-181d, mmu-mir-99b, mmu-mir-6391, mmu-mir-302b, mmu-mir-6996, mmu-mir-7675, mmu-mir-3095, mmu-mir-130a, mmu-mir-7231, mmu-mir-709, mmu-mir-7035, mmu-mir-7679, mmu-let-7e, mmu-mir-290a, mmu-mir-7023, mmu-mir-7656, mmu-mir-449a, mmu-mir-302d, mmu-mir-181c, mmu-mir-6405, mmu-mir-7040, mmu-mir-7044, mmu-mir-302c,
mmu-mir-6368, mmu-mir-8114, mmu-mir-8116, mmu-mir-7020, mmu-mir-7074, mmu-mir-449b, mmu-mir-12194, mmu-mir-101c, mmu-mir-367, mmu-mir-291a, mmu-mir-7682, mmu-mir-6413, mmu-mir-6998, mmu-mir-12193, mmu-mir-7005, mmu-mir-6934, mmu-mir-6540, mmu-mir-291b, mmu-mir-7687, mmu-mir-302a, mmu-mir-9-3, mmu-mir-7075, mmu-mir-295, mmu-mir-135b, mmu-mir-7025,
mmu-mir-6907, mmu-mir-3092, mmu-mir-346, mmu-mir-6927, mmu-mir-293, mmu-mir-292a, mmu-mir-294, mmu-mir-3967, mmu-mir-5618, mmu-mir-125a, mmu-mir-3097, mmu-mir-3061
